Organism: Homo sapiens
Source: Gene Ontology annotations
Aspect: biological process
Evidence codes: IDA direct assay

Genes annotated directly (1):
- PLK3 (polo like kinase 3): involved in, IDA PMID:27344333

GO term: positive regulation of chaperone-mediated autophagy
Any process that activates or increases the frequency, rate or extent of chaperone-mediated protein folding.
Identifier: GO:1904716
Synonyms: up regulation of chaperone-mediated autophagy; up-regulation of chaperone-mediated autophagy; upregulation of chaperone-mediated autophagy
Parent terms: is a positive regulation of autophagy; is a positive regulation of protein catabolic process; is a regulation of chaperone-mediated autophagy
Regulates: positively regulates chaperone-mediated autophagy
